sucrose transport
Canis lupus familiaris, Gene Ontology annotations

The directed movement of sucrose into, out of or within a cell, or between cells by means of some agent such as a transporter or pore. Sucrose is the disaccharide fructofuranosyl-glucopyranoside.

Identifier: GO:0015770
Parent terms: is a disaccharide transport
Aspect: biological process
Evidence codes: IEA electronic annotation

Genes annotated directly: involved in, IEA (4):
- SLC45A1 (solute carrier family 45 member 1)
- SLC45A4 (solute carrier family 45 member 4)
- SLC45A2 (solute carrier family 45 member 2)
- SLC45A3 (solute carrier family 45 member 3)
